Carcinoma in situ of uterine cervix
Homo sapiens, Enrichr library DisGeNET

Set type: genes associated with a disease
Resource: https://www.disgenet.org

Genes (46):
AKTIP, BCL2, CCND1, CD44, CD68, CDH1, CDKN2A, CIP2A, CISH, CYP2B6, FGFR3, GATA3, GNAO1, GTF2H4, HLA-A, HLA-B, HLA-C, HLA-DQB1, HLA-DQB2, HRAS, IFNG, KLF4, KRAS, KRT10, MMP1,
MMP2, MTHFR, OAS3, PDXP, POU4F1, POU5F1, PRDX3, RPS19, SAGE1, SLC3A2, SOX9, ST8SIA4, STS, SULF1, SULT1A1, TAP1, TERT, TMC6, TMC8, TP53, VIM
